GO term: negative regulation of immunoglobulin production
Species: Rattus norvegicus
Database: Gene Ontology annotations
Description: Any process that stops, prevents, or reduces the frequency, rate, or extent of immunoglobulin production.
Identifier: GO:0002638
Synonyms: down regulation of immunoglobulin production; down-regulation of immunoglobulin production; downregulation of immunoglobulin production
Parent terms: is a regulation of immunoglobulin production; is a negative regulation of production of molecular mediator of immune response
Regulates: negatively regulates immunoglobulin production
Child terms with annotated genes: negative regulation of isotype switching (4)
Aspect: biological process
Evidence codes: IDA direct assay; IEA electronic annotation; IMP mutant phenotype; ISO sequence orthology

Genes annotated directly (9):
- Prkdc (protein kinase, DNA-activated, catalytic subunit): involved in, IMP PMID:22981234
- Zpbp2 (zona pellucida binding protein 2): acts upstream of or within, ISO
- Cd22 (CD22 molecule): involved in, ISO
- Siglecg (sialic acid binding Ig-like lectin G): involved in, IEA; ISO
- Tmbim6 (transmembrane BAX inhibitor motif containing 6): involved in, ISO
- Ifnb1 (interferon beta 1): involved in, IDA PMID:10494101
- Fcgr2b (Fc gamma receptor 2B): acts upstream of or within, ISO
- Il13ra2 (interleukin 13 receptor subunit alpha 2): acts upstream of or within, ISO
- Il33 (interleukin 33): involved in, ISO

Further genes annotated to more specific terms (4):
Bcl6 Foxp3 Ndfip1 Parp3
